# DNMT3A (DNA methyltransferase 3 alpha)

Organism: Homo sapiens
Source: GTRD 20.06
Method: at least one ChIP-seq meta-cluster of the factor in the promoter, -1000 to +100 bp from the transcription start site

Bound genes (791):
AAGAB, AASDHPPT, ABHD6, ABL2, AC003991.1, AC004156.1, AC005523.1, AC005540.1, AC008443.4, AC008738.1, AC011939.2, AC016773.1, AC017083.1, AC018690.1, AC051619.8, AC068473.5, AC073896.4, AC084082.1, AC093157.2, AC093503.1, AC104123.1, AC108134.2, AC109927.2, AC114488.3, AC120498.9,
AC125494.1, AC135048.3, AC145285.3, AC245014.1, AC245014.3, AC246785.3, ACBD4, ACOT7, ACTR10, ADARB1, ADGRL2, AF111167.1, AGBL5, AGBL5-AS1, AJ003147.1, AKAP13, AKIRIN1, AL109811.4, AL139099.4, AL160313.1, AL161640.1, AL359711.2, AL627171.1, ALDH3B2, ALDH4A1,
ALG1, ALG6, ALOXE3, ANG, ANKLE2, ANKMY2, ANKRD22, AP000402.1, AP000769.2, AP001172.2, AP005137.2, AP2A2, API5, APOA1, ARID1B, ARIH1, ARPC4, ARPC4-TTLL3, ASAH1, ASB16-AS1, ATAD3B, ATF7, ATF7-NPFF, ATG101, ATG16L1,
ATG16L2, ATMIN, ATP1B3, ATP6V1A, ATP8A1, ATP9B, ATXN2L, B4GAT1, B4GAT1-DT, BAZ2B, BCAP29, BCAR3, BCCIP, BCL2A1, BCL6, BDNF-AS, BLCAP, BRAF, BRAT1, BRPF1, BTBD9, BUB1B, BUD31, BX284668.6, BX323046.1,
BZW2, C11orf68, C15orf61, C19orf48P, C1D, C21orf91, C2CD5, C2orf42, C2orf78, C6orf52, CA11, CACTIN, CALM3, CAPN8, CAPRIN1, CASP9, CATSPER2, CBX3, CBY1, CCDC107, CCDC83, CCDC85C, CCT4, CD164, CD274,
CD55, CDC14B, CDC45, CDH17, CDIPT, CDIPTOSP, CDK11A, CDK16, CDKL3, CDKL4, CDON, CENPB, CENPE, CENPN, CENPP, CENPU, CEP76, CETN3, CETN3-AS1, CFAP221, CFAP418, CFAP418-AS1, CFAP96, CHD2, CHTF18,
CLCN3, CMC2, CNOT6, COL4A6, COMMD1, COMTD1, COPS7B, COQ7, COQ7-DT, COX19, COX7A2L, CPEB4, CPSF2, CREB1, CREBBP, CSNK1G2, CTDP1, CTDP1-DT, CTNNB1, CTU2, CWC25, CYP4V2, DAP3, DBP, DCBLD2,
DCTN1, DDX18, DDX54, DENR, DGAT2, DGAT2-DT, DGUOK, DHRS13, DHX29, DHX57, DISP3, DNAAF10, DNAAF19, DOHH, DOK1, DOT1L, DPP9, DRAP1, DUX4L18, DXO, DYNC1LI2, DYNC1LI2-DT, DZANK1, EED, EEF1D,
EFTUD2, EIF2B1, EIF3B, EIF4A3, EIF4ENIF1, ELL2, ELOVL5, EMC10, EMD, ENAH, ENSG00000105793, ENSG00000162840, ENSG00000164393, ENSG00000189372, ENSG00000196295, ENSG00000204709, ENSG00000213400, ENSG00000215067, ENSG00000215790, ENSG00000216621, ENSG00000223473, ENSG00000223745, ENSG00000224032, ENSG00000224157, ENSG00000224677,
ENSG00000224897, ENSG00000225760, ENSG00000225806, ENSG00000225813, ENSG00000227055, ENSG00000227775, ENSG00000230530, ENSG00000233396, ENSG00000235790, ENSG00000236307, ENSG00000236420, ENSG00000237054, ENSG00000238266, ENSG00000241146, ENSG00000242770, ENSG00000245281, ENSG00000245958, ENSG00000246263, ENSG00000248349, ENSG00000249898, ENSG00000250222, ENSG00000253582, ENSG00000253669, ENSG00000254270, ENSG00000254727,
ENSG00000254733, ENSG00000255776, ENSG00000256825, ENSG00000259060, ENSG00000259171, ENSG00000259228, ENSG00000259288, ENSG00000260213, ENSG00000260404, ENSG00000260519, ENSG00000260572, ENSG00000260905, ENSG00000261423, ENSG00000261886, ENSG00000262352, ENSG00000262633, ENSG00000263963, ENSG00000264187, ENSG00000268061, ENSG00000268133, ENSG00000269859, ENSG00000272645, ENSG00000272894, ENSG00000272916, ENSG00000273009,
ENSG00000273030, ENSG00000273345, ENSG00000273674, ENSG00000274322, ENSG00000275294, ENSG00000277981, ENSG00000277994, ENSG00000279106, ENSG00000279259, ENSG00000279602, ENSG00000279613, ENSG00000279737, ENSG00000279742, ENSG00000280440, ENSG00000282413, ENSG00000283143, EOLA2, EOLA2-DT, EPCIP-AS1, EPHB2, ESYT2, EWSR1, FAM13B, FAM187A, FAM227A,
FAM228A, FANK1, FANK1-AS1, FAP, FARS2, FAT1, FBXL2, FBXO31, FBXO33, FBXO9, FEM1A, FGF7, FKBP1A, FLCN, FMC1, FMC1-LUC7L2, FN1, FOS, FOSB, FOXJ3, FRAT1, FRAT2, FUS, G6PD, GARIN5A,
GARS1, GATC, GBA1, GET3, GGNBP2, GIHCG, GLYATL1, GNAS, GNB1, GNB1-DT, GNB2, GNPTG, GOLM2, GON4L, GOSR2, GPATCH2L, GPCPD1, GRIPAP1, GRK3-AS1, GSTA4, GTF2H3, GTF2IP12, GTF2IRD1P1, H2AC15, H2BC15,
H4C16, H4C8, HADHA, HADHB, HAUS8, HECA, HES4, HIGD1AP13, HINT3, HJV, HMGN4, HNRNPU, HOMER1, HROB, HSP90AA1, HSPA6, HSPD1, HSPE1, HSPE1-MOB4, HYAL2, IBA57, IBA57-DT, ICE1, IFNWP9, IFT80,
IGF1R, ILF2, ILRUN, ILRUN-AS1, INAVA, ING3, ING4, INPP5F, INTU, IPO13, IQCH, IQCH-AS1, IRGQ, ISG15, ISG20L2, ITGA9, ITPRIP, JARID2, JARID2-AS1, JOSD1, JOSD2, JRK, KANSL1, KANSL1-AS1, KBTBD3,
KCNAB2, KDM3B, KIAA0319L, KICS2, KMT2A, KNL1, KPTN, KRT17, KRT6A, KRTAP4-6, KTN1, LAMB1, LASP1, LCE1C, LCP1, LIAS, LIG4, LINC00513, LINC00706, LINC01347, LINC01600, LINC01619, LINC01623, LINC01962, LINC02118,
LINC02408, LINC02410, LINC02453, LINC02532, LINC02739, LINC03011, LINC03126, LOC100420990, LOC101927018, LOC101927769, LOC101929609, LOC105370921, LOC105374328, LOC105375623, LOC105376713, LOC105376805, LOC124903031, LOXL3, LRP3, LRRFIP2, LSM12, LSR, LTA4H, LURAP1L-AS1, LYRM4,
MAGOHB, MALAT1, MAP1LC3A, MAP1LC3B, MAP2, MAP3K21, MAP3K7CL, MAP7D1, MAPKAPK5, MAPKAPK5-AS1, MARCHF6, MARCHF7, MBD3, MCRIP2, MDH1, MED16, MED29, METTL25B, METTL26, MGRN1, MIA2, MIA2-AS1, MICAL3, MIR331, MIR3649,
MIR3929, MIR4521, MIR4727, MIR4757, MIR4999, MIR5188, MIR99AHG, MLLT10, MLST8, MNAT1, MPST, MROH8, MTCH1, MTERF3, MTND5P11, MVK, MYB, MYL12-AS1, MYL12B, MYLK, MYNN, MYO3B, MYO9B, MYOM2, NAGPA,
NCOA7, NDST2, NDUFA10, NDUFB1, NDUFS7, NEK7, NEXN-AS1, NFYB, NOCT, NOL8, NOP56, NOTUM, NPIPB8, NR6A1, NSUN2, NSUN4, NUB1, NUDT18, NUP205, OPA3, OXR1, OXSR1, PAK1, PAK1IP1, PAWR,
PAXBP1, PAXIP1, PAXIP1-DT, PCBP2, PDAP1, PDCD2L, PDE4A, PDE6D, PDE7B-AS1, PDLIM5, PEF1, PFDN4, PGK1, PHC1, PHF12, PHKA2, PHRF1, PIK3R3, PKNOX1, PLD1, PLEKHG2, PLPP5, PLXDC1, PNO1, POLG,
POLG-DT, POLR1G, POLR2B, POLR2L, POLR2M, POLR3E, POLR3F, POT1, PPEF1, PPIL4, PPM1L, PPP1R13L, PPP3R1, PPP5D1P, PPP6R3, PRKCI, PRMT5, PRMT5-DT, PRMT9, PROS1, PRP4K, PSCA, PSIP1, PSMA2P3, PSMB3,
PSMG2, PTDSS1, PWWP3A, R3HDM2, R3HDM2-DT, RAB11A, RAB11B, RAB28, RABEP1, RABL2A, RAD23A, RAD54B, RALGAPA1, RANBP2, RAPGEF1, RARRES2P5, RBBP8, RBKS, RBM17, RBMXL2, REXO1, RFFL, RFX1, RFX3, RHBDD3,
RHOBTB3, RIMKLB, RITA1, RMND5B, RMRP, RN7SK, RN7SKP52, RN7SL1, RN7SL2, RN7SL471P, RNASE11, RNASE4, RNASEH2A, RNASEK, RNASEK-C17orf49, RNF126, RNF166, RNF19A, RNF215, RNF217, RNF44, RNU4-2, RNU4-67P, RNU5A-1, RNU5A-8P,
RNU5D-1, RNU5E-1, RNU5F-1, RNU6-9, RNU6ATAC, RNVU1-14, RNVU1-15, RNVU1-27, RNVU1-28, RNVU1-6, RPL14, RPL19, RPL21, RPL23AP7, RPL9, RPN2, RPS29, RPUSD1, RRAS2, RRM2B, RTF2, SACM1L, SASH1, SAV1, SCAT2,
SCFD2, SEC11C, SEC23B, SELENOW, SEPTIN7P13, SETD1A, SETD5, SH3D19, SH3GL1, SHF, SHLD3, SHOC1, SLBP, SLC27A4, SLC35E2B, SLC35F3, SLC6A15, SLC7A5, SMARCC2, SMC2, SMC3, SMURF1, SNORA13, SNORD118, SNX12,
SNX14, SNX16, SNX8, SPDL1, SPDYA, SPOP, SRD5A1, SRI, SRRM2, SRRM2-AS1, SRRM5, SS18, SSR4P1, SSU72, SSU72-AS1, STAM2, STK10, STK35, STK38L, STX6, SUDS3, SUPV3L1, TADA3, TAF13, TARDBP,
TCF12, TCP11L2, TDRD7, TGFBR1, THUMPD3-AS1, TIA1, TIGD5, TIMM22, TJP2, TLE1, TLE1-DT, TM9SF1, TMEM154, TMEM167A, TMEM250, TMEM259, TMEM260, TMPRSS7, TMUB2, TOB1, TOB1-AS1, TPBG, TRAJ38, TRAJ7, TRAPPC13,
TRAPPC2B, TRAPPC3, TRIAP1, TRIM23, TRIM33, TRIM41, TSLIG3B, TSN, TSPAN31, TSPAN4, TSR3, TST, TTC5, TTLL7, TXNL4A, UBA1, UBB, UBC, UBE2B, UBE2I, UBR1, UFD1, UFSP2, UHRF2, UPF2,
UROS, USP36, VAPB, VARS1, Vault-3, VDAC2, VPS37B, VTI1B, VTRNA1-1, VTRNA1-2, VTRNA1-3, VTRNA2-1, WARS2-AS1, WBP4, WDPCP, WDR45B, WHR1, WTAPP1, XIAPP3, XPOTP1, XRCC4, YAE1, YAE1-DT, YY1AP1, Y_RNA,
ZBTB21, ZC3H18, ZC3H8, ZEB2, ZFAND2B, ZNF10, ZNF219, ZNF300, ZNF35, ZNF395, ZNF547, ZNF576, ZNF628, ZNF839, ZNF891, ZSWIM6
